microRNA set: (1->3)-beta-D-glucan immune receptor activity (GO:0001874)
Species: Mus musculus
Database: miEAA, GO Annotations indirect mature

microRNAs (16):
mmu-miR-1188-5p, mmu-miR-323-5p, mmu-miR-329-3p, mmu-miR-342-3p, mmu-miR-362-3p, mmu-miR-466d-5p, mmu-miR-466h-5p, mmu-miR-466i-3p, mmu-miR-466i-5p, mmu-miR-466j, mmu-miR-466k, mmu-miR-466l-5p, mmu-miR-466m-5p, mmu-miR-466n-5p, mmu-miR-669m-5p, mmu-miR-698-3p
